# NSD3-IN-3

Organism: Homo sapiens
Source: Probes & Drugs

Targets (4):
- ALDH1A1 (aldehyde dehydrogenase 1 family member A1): biochemical pActivity 4.35
- FFP: biochemical pActivity 4.15
- NSD3 (nuclear receptor binding SET domain protein 3): biochemical pActivity 4.49
- RORC (RAR related orphan receptor C): biochemical pActivity 5.6
